# determination of heart left/right asymmetry

Organism: Danio rerio
Source: Gene Ontology annotations
Aspect: biological process
Evidence codes: IEA electronic annotation; IGI genetic interaction; IMP mutant phenotype; IPI physical interaction; ISS sequence or structural similarity

Determination of the asymmetric location of the heart with respect to the left and right halves of the organism.

Genes annotated directly (62):
- acvr1l (activin A receptor, type 1 like): acts upstream of or within, IMP PMID:21937597
- adcy2a (adenylate cyclase 2a): acts upstream of or within, IMP PMID:32859249
- apela (apelin receptor early endogenous ligand): acts upstream of or within positive effect, IMP PMID:31223282
- apln (apelin): acts upstream of or within positive effect, IMP PMID:31223282
- aplnra (apelin receptor a): acts upstream of or within positive effect, IMP PMID:31223282 | involved in, IEA
- aplnrb (apelin receptor b): acts upstream of or within positive effect, IMP PMID:31223282 | involved in, IEA
- atp2a2b (ATPase sarcoplasmic/endoplasmic reticulum Ca2+ transporting 2b): acts upstream of or within, IMP PMID:31075101
- bbs4 (Bardet-Biedl syndrome 4): acts upstream of or within, IGI with ZFIN:ZDB-MRPHLNO-060208-1, ZFIN:ZDB-MRPHLNO-090312-2 PMID:21266464; IMP PMID:21266464
- bmpr1ab (bone morphogenetic protein receptor type 1Ab): acts upstream of or within, IGI with ZFIN:ZDB-GENO-111129-3 PMID:21980297
- carmil3 (capping protein regulator and myosin 1 linker 3): acts upstream of or within, IMP PMID:34599906
- catip (ciliogenesis associated TTC17 interacting protein): acts upstream of or within, IMP PMID:24475127
- cc2d1a (coiled-coil and C2 domain containing 1A): acts upstream of or within, IMP PMID:33196317
- cep290 (centrosomal protein 290): acts upstream of or within, IMP PMID:34155518
- cfap20 (cilia and flagella associated protein 20): acts upstream of or within, IMP PMID:36329026
- chrd (chordin): acts upstream of or within, IMP PMID:20925124
- daw1 (dynein assembly factor with WD repeats 1): acts upstream of or within, IMP PMID:35708608
- dnaaf1 (dynein axonemal assembly factor 1): acts upstream of or within, IMP PMID:29228333
- dnah5l (dynein, axonemal, heavy chain 5 like): acts upstream of or within, IGI with ZFIN:ZDB-MRPHLNO-170224-2, ZFIN:ZDB-MRPHLNO-170302-3 PMID:26918822
- dnah6 (dynein, axonemal, heavy chain 6): acts upstream of or within, IGI with ZFIN:ZDB-MRPHLNO-170224-2, ZFIN:ZDB-MRPHLNO-170224-6 PMID:26918822; IGI with ZFIN:ZDB-MRPHLNO-170224-2, ZFIN:ZDB-MRPHLNO-170302-3 PMID:26918822; IMP PMID:26918822
- dnah9 (dynein, axonemal, heavy chain 9): acts upstream of or within, IMP PMID:35050399
- dnai1.1 (dynein, axonemal, intermediate chain 1, paralog 1): acts upstream of or within, IGI with ZFIN:ZDB-MRPHLNO-170224-2, ZFIN:ZDB-MRPHLNO-170224-6 PMID:26918822
- dnmt3ba (DNA methyltransferase 3 beta, duplicate a): acts upstream of or within, IMP PMID:31513014
- dnmt3bb.2 (DNA methyltransferase 3 beta, tandem duplicate b.2): acts upstream of or within, IMP PMID:31513014
- dzip1 (DAZ interacting zinc finger protein 1): acts upstream of or within, IMP PMID:19852954
- fgfr2 (fibroblast growth factor receptor 2): acts upstream of or within, IMP PMID:21747958
- flna (filamin A, alpha (actin binding protein 280)): acts upstream of or within, IMP PMID:32738303
- foxc1a (forkhead box C1a): acts upstream of or within, IGI with ZFIN:ZDB-GENO-220516-2 PMID:33530637; IMP PMID:33530637
- foxc1b (forkhead box C1b): acts upstream of or within, IGI with ZFIN:ZDB-GENO-220516-2 PMID:33530637; IMP PMID:33530637
- gon4lb (gon-4 like b): acts upstream of or within positive effect, IMP PMID:39500882
- gpr22a (G protein-coupled receptor 22a): acts upstream of or within, IMP PMID:25335082
- hspb12 (heat shock protein, alpha-crystallin-related, b12): acts upstream of or within, IMP PMID:24140541; IPI with hspb7 PMID:24140541
- kmt2d (lysine methyltransferase 2D): acts upstream of or within, IMP PMID:32738303
- man1a2 (mannosidase, alpha, class 1A, member 2): acts upstream of or within, IMP PMID:33192543
- mbd3b (methyl-CpG binding domain protein 3b): acts upstream of or within, IMP PMID:31513014
- mmp21 (matrix metallopeptidase 21): acts upstream of or within, IMP PMID:26429889; IMP PMID:26437028 | involved in, ISS
- nek8 (NIMA-related kinase 8): acts upstream of or within, IMP PMID:23274954
- nphp4 (nephronophthisis 4): acts upstream of or within, IMP PMID:22550138
- odad2 (outer dynein arm docking complex subunit 2): acts upstream of or within, IMP PMID:23849778
- odad3 (outer dynein arm docking complex subunit 3): acts upstream of or within, IMP PMID:25192045
- odad4 (outer dynein arm docking complex subunit 4): acts upstream of or within, IMP PMID:25860617
- ofd1 (OFD1 centriole and centriolar satellite protein): acts upstream of or within, IGI with ZFIN:ZDB-MRPHLNO-060208-1, ZFIN:ZDB-MRPHLNO-090312-2 PMID:21266464; IMP PMID:21266464
- pkd2 (polycystic kidney disease 2): acts upstream of or within, IMP PMID:25660539
- plcb2 (phospholipase C, beta 2): acts upstream of or within, IMP PMID:32859249
- rargb (retinoic acid receptor, gamma b): acts upstream of or within, IMP PMID:22982668
- rbp7a (retinol binding protein 7a, cellular): acts upstream of or within, IMP PMID:26121141
- rp2 (RP2 activator of ARL3 GTPase): acts upstream of or within, IMP PMID:26134862
- septin6 (septin 6): acts upstream of or within, IMP PMID:24469395
- smyd4 (SET and MYND domain containing 4): acts upstream of or within, IMP PMID:30110327
- spaw (southpaw): acts upstream of or within, IMP PMID:25100766
- tbxta (T-box transcription factor Ta): acts upstream of or within, IMP PMID:8660880
- tead1a (TEA domain family member 1a): acts upstream of or within, IMP PMID:31513014
- tead3a (TEA domain family member 3 a): acts upstream of or within, IMP PMID:31513014
- tram1 (translocation associated membrane protein 1): acts upstream of or within, IMP PMID:31075101
- ttc12 (tetratricopeptide repeat domain 12): acts upstream of or within, IMP PMID:36273201
- ttc17 (tetratricopeptide repeat domain 17): acts upstream of or within, IMP PMID:24475127
- ttc36 (tetratricopeptide repeat domain 36): acts upstream of or within, IMP PMID:25860617
- ttc39c (tetratricopeptide repeat domain 39C): acts upstream of or within, IMP PMID:25860617
- ttc4 (tetratricopeptide repeat domain 4): acts upstream of or within, IMP PMID:25860617
- ubxn10 (UBX domain protein 10): acts upstream of or within, IMP PMID:26389662
- vgll4b (vestigial-like family member 4b): acts upstream of or within, IMP PMID:31513014
- wtip (WT1 interacting protein): acts upstream of or within, IMP PMID:27484451
- yap1 (Yes1 associated transcriptional regulator): acts upstream of or within, IGI with ZFIN:ZDB-GENO-201216-12 PMID:31513014; IGI with ZFIN:ZDB-MRPHLNO-090609-10, ZFIN:ZDB-MRPHLNO-200323-5 PMID:31513014; IMP PMID:31513014

Further genes annotated to more specific terms (77):
myo1d, cep104, mkks, rad21a, foxj1a, meis1b, vdrb, camk2g1, rbm24b, atp2a2a, fn1a, atoh8, vdra, popdc2, skia, gdf3, shha, bbs5, zfpm1, smad5, chd7, ube2ib, ppp2r3a, ube2ia, invs,
cemip2, alcama, tafazzin, dand5, camk2a, adap2, setdb2, cenpf, snx10a, hace1, cxxc5a, nkd1, nipblb, pkp2, ccdc40, pdlim7, hand2, ttc8, nucleolin, cep162, wnt11f2, foxh1, cald1b, scn12aa, grk5l,
foxn4, tbx20, popdc1, tbx5a, ep300b, nkx2-5, apex1, nphp3, tbx2b, atp6v0d1, gsk3ba, mical2b, smo, foxj1b, llgl1, sap30l, rangrf, dnaaf11, ndrg4, pak1, foxk2b, foxk2a, bmpr2a, nipbla, apc,
tbx1, rbm24a

Identifier: GO:0061371
Synonyms: determination of cardiac left/right asymmetry
Parent terms: is a determination of left/right symmetry; part of heart development
Child terms with annotated genes: heart looping (82); heart jogging (27)
